# MSapppp

Organism: Caenorhabditis elegans
Source: Alliance of Genome Resources curated wild-type expression

embryonic cell

Genes expressed here (3):
- egl-18 (Putative transcription factor egl-18): (Nematoda Life Stage, in situ reporter) PMID:11532911
- hlh-2 (Helix-loop-helix protein hlh-2): (Nematoda Life Stage, immunohistochemistry) PMID:9187144
- elt-6 (Transcription factor elt-6): (Nematoda Life Stage, in situ reporter) PMID:11532911

Identifier: WBbt:0006107
Parent terms: is a embryonic cell
